retinitis pigmentosa 73
Xenopus laevis, Alliance of Genome Resources disease annotations

A retinitis pigmentosa that has material basis in mutation in the HGSNAT gene on chromosome 8p11.

Identifier: DOID:0110389
Synonyms: RP73
Parent terms: is a autosomal recessive disease; is a retinitis pigmentosa
Evidence codes: IEA electronic annotation

Associated genes (1):
- hgsnat.L (heparan-alpha-glucosaminide N-acetyltransferase L homeolog): implicated via orthology, IEA based on HGSNAT (Hsa)
